peptide metabolic process
Drosophila melanogaster, Gene Ontology annotations

The chemical reactions and pathways involving peptides, compounds of two or more amino acids where the alpha carboxyl group of one is bound to the alpha amino group of another.

Identifier: GO:0006518
Synonyms: peptide metabolism
Parent terms: is a metabolic process
Child terms with annotated genes: peptide modification (1); peptide biosynthetic process (6); peptide catabolic process (17)
Aspect: biological process
Evidence codes: IBA biological aspect of ancestor; IEA electronic annotation

Genes annotated directly (4):
- CG4678 (uncharacterized protein): involved in, IBA
- Pal1 (Peptidyl-alpha-hydroxyglycine-alpha-amidating lyase 1): involved in, IEA
- Phm (Peptidylglycine-alpha-hydroxylating monooxygenase): involved in, IEA
- svr (silver): involved in, IBA

Further genes annotated to more specific terms (24):
- Psa (Puromycin sensitive aminopeptidase)
- Gclc (Glutamate-cysteine ligase catalytic subunit)
- CG11951 (uncharacterized protein)
- e (ebony)
- Aasdh (Aminoadipate-semialdehyde dehydrogenase)
- CG31445 (uncharacterized protein)
- CG8773 (uncharacterized protein)
- Gclm (Glutamate-cysteine ligase modifier subunit)
- CG46339 (uncharacterized protein)
- CG2061 (uncharacterized protein)
- SP1029 (SP1029)
- superdeath (Suppressor of ER stress-induced death)
- Gss1 (Glutathione synthetase 1)
- CG31233 (uncharacterized protein)
- CG42335 (uncharacterized protein)
- Ide (Insulin degrading metalloproteinase)
- CG31198 (uncharacterized protein)
- CG32473 (uncharacterized protein)
- CG8774 (uncharacterized protein)
- CG3502 (uncharacterized protein)
- Gss2 (Glutathione synthetase 2)
- CG31343 (uncharacterized protein)
- CG10602 (uncharacterized protein)
- CG7653 (uncharacterized protein)
